# HELZ

Organism: Homo sapiens
Source: Enrichr library Enrichr Submissions TF-Gene Coocurrence
Set type: genes that most often occur with a transcription factor in gene lists submitted by users
Resource: http://amp.pharm.mssm.edu/Enrichr

Genes (299):
SRRM2, EPRS1, TCF4, DYNC1H1, LRP1, TNS3, DST, TRIM33, PABPC1, CLASP1, BMPR2, HHAT, LRRFIP1, CDK6, PIGU, MDN1, PTEN, AURKB, PUM2, MBNL1, EEA1, IGF2R, IRS2, AGO2, ASAP1,
HNRNPU, DDX17, UBR3, KLF7, ZFHX3, PRRC2C, TNS1, NRIP1, BHLHE40, ROCK1, ARHGAP5, AKAP9, NOTCH2, ATXN1, HOOK2, AKAP11, SMG1, SON, UBN2, PDPK1, MAP1B, FOXO3, NAV2, GSE1, TBL1XR1,
STAG2, FN1, HERC1, ITPR2, CELF2, POLR1G, TNPO1, RIF1, DICER1, PIK3C2A, HIVEP2, ARID1B, MYH9, RANBP2, ZNF292, LRIG1, GOLGB1, PKN1, NR3C1, HIPK3, UTRN, BTG2, ZMYM2, ZFP36L2, IL6ST,
SLC38A2, TNRC6B, CNOT1, NIPBL, PIK3R1, ATRX, NSD1, CTDSP2, FASN, ZMIZ1, CPEB4, DDX6, CEP350, CHD7, SLC4A7, OGT, NFAT5, RBMS1, PRRC2B, BPTF, IGF1R, RFX7, GPI, ADNP, BIRC6,
ATF7IP, SYNE2, ANKRD12, PRKCA, VPS13B, ITPR1, KMT2E, FAT1, TEAD1, RPRD2, LRP6, ZMAT3, NCOA3, PXDN, ZNF638, MRTFB, KLF6, ROCK2, FNDC3B, PLEC, SPAG9, HUWE1, ASXL2, RSF1, OSBPL8,
NF1, GATAD2B, ANKRD17, ARID2, DMXL1, PPP1R12A, SETD2, SF3B1, AFF4, ERC1, BCLAF1, BBX, TACC1, KAT6B, MACF1, ASH1L, PITRM1, KMT2C, NFIA, USP9X, NFIB, RNF213, SCAF11, FLNB, TRIO,
ZFP36L1, PHC3, BAZ2B, PCM1, ENAH, CLIP1, TPR, LARP1, AFF1, HECTD1, RICTOR, TOP2B, LYST, ANKRD11, NCOR2, PIKFYVE, EP300, CCDC88A, GIGYF2, FOXP1, BAZ2A, TAOK1, GSK3B, ATG2B, LCOR,
MAP4K4, ZKSCAN1, XRN1, HOOK1, AKAP13, MSI2, BOD1L1, CELSR1, AAK1, PRKCSH, MTDH, REV3L, LAMC1, ZBTB20, VPS13A, WNK1, CBX5, CHD2, ANK3, FOXN3, PHIP, KAT6A, CHD9, NUFIP2, ATXN2,
POLR2A, LPP, ARHGEF12, MKLN1, ABCA1, UBR5, ZEB2, MYCBP2, COLEC11, RB1CC1, MIB1, FRYL, TNRC6A, PUM1, NCOA2, TANC2, WDFY3, SRCAP, MGA, SSH2, VPS13D, NCOA1, EGR1, LNPEP, SETX,
RTN4, KIDINS220, MYO5A, ATP2B4, ZNF148, MYO9A, SOS1, ZMYND8, CREBBP, DDR2, CHD6, NCOR1, JMJD1C, NAV1, MATR3, IQGAP1, HOOK3, NUCKS1, JARID2, USP34, ARID1A, KHSRP, HIPK2, PHF3, BRWD1,
ATP2A2, CAMSAP2, ARID5B, DPYSL2, CDC42BPA, KMT2A, RREB1, YLPM1, TNKS, ARID4A, SVIL, TRPS1, CBL, INO80D, ATP13A3, ERBIN, EP400, UBR4, PSD3, VPS13C, PCNX1, SMARCA2, SPTBN1, CLTC, MED13L,
RORA, MED13, NKTR, TRRAP, EIF4G3, MAP3K1, NEDD4L, RERE, SYNE1, TRAF3, EIF3A, TRIP12, DDIT4, GPATCH8, CLOCK, SORL1, APC, TET2, SH3PXD2A, QSER1, KIF1B, AHNAK, SPEN, CUX1
